intracellular vesicle
Arabidopsis thaliana, Gene Ontology annotations

Any vesicle that is part of the intracellular region.

Identifier: GO:0097708
Parent terms: is a vesicle; is a intracellular membrane-bounded organelle
Child terms with annotated genes: cytoplasmic vesicle (836)
Aspect: cellular component
Further genes annotated only to more specific terms: 836
Evidence codes: IBA biological aspect of ancestor; IDA direct assay

Genes annotated directly (2):
- AT1G68570 (Major facilitator superfamily protein): located in, IDA PMID:27139299
- AT2G25625 (histone deacetylase-like protein): is active in, IBA | located in, IDA PMID:25538186
